Aebp2
Mus musculus, miEAA, NPInter mature

microRNAs (11):
mmu-miR-1198-5p, mmu-miR-128-3p, mmu-miR-132-3p, mmu-miR-1966-5p, mmu-miR-212-3p, mmu-miR-302b-3p, mmu-miR-302c-3p, mmu-miR-380-3p, mmu-miR-463-3p, mmu-miR-669c-5p, mmu-miR-717
